Organism: Homo sapiens
Source: Enrichr library Rare Diseases GeneRIF ARCHS4 Predictions
Set type: genes associated with a disease
Resource: https://www.ncbi.nlm.nih.gov/gene/about-generif

Genes (200):
ABTB1, AC018755.18, ACSL1, ADAM8, ADGRE2, ADGRE5, ALOX5, ANXA11, AOAH, AP5B1, APOBR, AQP9, ARAP1, ARHGAP27, ARHGAP30, ARHGAP4, ARHGAP45, ARHGEF11, ARHGEF2, ARRB2, ATG16L2, BCL3, BCL6, C5AR1, CCR1,
CD14, CD300LB, CD4, CEACAM3, CEBPB, CFP, CHST15, CLEC7A, COTL1, CSF2RB, CSK, CTDSP1, CTSS, CTSZ, CYBB, CYTH1, CYTH4, DENND3, DNM2, DOK3, DYSF, EFHD2, EHBP1L1, EHD1, ELF4,
ELL, EVI2B, FBRS, FCGRT, FGR, FMNL1, FOSL2, FPR1, FPR2, FURIN, GAA, GAK, GLT1D1, GMIP, GNAI2, GPSM3, GRK2, GRN, HCK, HCLS1, HK3, HLA-A, HLA-B, HLA-E, IFNGR2,
IGF2R, IL10RA, IL13RA1, IL17RA, IL4R, IL6R, ISY1-RAB43, ITGAM, ITGAX, KDM6B, KLF13, LAMP1, LAPTM5, LCP1, LGALS9, LILRA1, LILRA6, LILRB2, LILRB3, LITAF, LRP10, LRRC25, LYN, MAN2B1, MAP3K3,
MAPKAPK2, MCL1, MGAT1, MPEG1, MXD1, MYO1F, MYO9B, NADK, NAMPT, NBEAL2, NCF1, NCF1B, NCF1C, NCF2, NFAM1, NINJ1, NLRC4, NOD2, OGFR, OGFRL1, OSCAR, P2RY13, PBX2, PHC2, PICALM,
PIK3R5, PILRA, PLBD1, PLCB2, PLEKHO2, PNPLA6, PPM1M, PPP1R18, PREX1, PRKCD, PSAP, PTAFR, PTPRJ, RAB35, RAPGEF1, RARA, RELT, RHOG, RIN3, RNF149, RNF19B, RPS6KA1, RXRA, SBNO2, SECTM1,
SH3BP1, SIGLEC14, SIGLEC5, SIGLEC9, SIRPA, SIRPB1, SIRPB2, SLC11A1, SLC15A3, SLC43A2, SLC6A6, SMAP2, SPI1, STAT6, STK40, STX11, STXBP2, SUN2, TBC1D2B, TCIRG1, TEP1, TFE3, TGFB1, THEMIS2, TLN1,
TLR1, TLR2, TLR4, TLR8, TMEM127, TNFAIP2, TNFRSF10C, TNFRSF14, TNFRSF1A, TNFRSF1B, TNIP1, TOM1, TRAPPC14, TREM1, TRIM25, TYK2, TYMP, UNC93B1, VASP, VSIR, WAS, XPO6, ZDHHC18, ZNF710, ZYX

Gene list: Anthrax
